# NONMMUG034324

Organism: Mus musculus
Source: miEAA, NPInter precursor

microRNAs (3):
mmu-mir-122 mmu-mir-27a mmu-mir-27b
